Organism: Arabidopsis thaliana
Source: Gene Ontology annotations
Aspect: molecular function
Evidence codes: IMP mutant phenotype

Genes annotated directly (1):
- AT3G27325 (hydrolases, acting on ester bond): enables, IMP PMID:34618080

GO term: phosphatidylinositol deacylase activity
Catalysis of the reaction: 1-phosphatidyl-1D-myo-inositol + H2O = 1-acyl-sn-glycero-3-phospho-D-myo-inositol + a carboxylate + H+.
Identifier: GO:0050185
Parent terms: is a carboxylic ester hydrolase activity
